hsa-miR-524-5p
Homo sapiens, Harmonizome dataset TargetScan Predicted Nonconserved microRNA Targets

Link: http://www.targetscan.org/cgi-bin/targetscan/vert_70/targetscan.cgi?mirg=hsa-miR-524-5p
Set type: microRNA
Association: target gene-microRNA associations predicted using nonconserved miRNA seed sequences
Measurement: association by computational motif search

Genes (721):
CCT7, PAIP2B, CDC50B, KCNE4, SSNA1, NOVA1, PCGF6, TFRC, SLC19A4P, DROSHA, USP53, PUS7, COPRS, ABCC11, CEP120, TTN, ANXA4, FBLN2, ZMYM1, CYP20A1, FAM221A, SUCLA2, JAM2, IL12B, PPP2R5C,
TTK, SEC14L2, SRD5A1, SLC22A10, CPPED1, CCDC172, ARHGAP42, TMEM87A, NDUFS1, LEPROT, SDHAF2, FBXO5, DENND1B, TWIST1, SMARCA5, KRT6C, FCGR2A, PSAT1, GART, GDAP1, IFT52, CENPC, TSPAN8, PELI2, TFEC,
BBOX1, MINPP1, MAP4K3, LEFTY1, CLLU1-AS1, TRMT10A, MELK, ERCC6L, GTF3C3, TMEM120B, SHQ1, HSPA1B, LURAP1L, L3HYPDH, ZNF229, SVIP, EID1, TOM1L1, AKIRIN1, AKAP5, ZCRB1, FKBP7, DCAF4L2, MAGEB2, SLC12A3,
KCNJ8, MEAF6, STAU1, AKT3, MIS18BP1, OPRL1, RAMAC, TANK, HOXA3, SLC35G3, CLIC6, MATN1, CALHM2, ADAMTS16, PFKFB3, COXFA4L3, MSH3, RPS29, SLITRK6, AMFR, STOML3, FZD6, FCF1, SCFD2, ELP1,
FAM114A2, GALNT3, BDH2, KLHL23, RSPH4A, PFDN4, C14orf39, SLFN11, E2F6, USP48, CHAMP1, MAGEB6, CD1A, DCBLD1, PCDHB2, STXBP4, CD46, GOSR1, PHOSPHO2-KLHL23, RALGPS2, ATP5MG, MAST4, NHLRC3, SLC10A4, LRRTM3,
THUMPD1, APC, TMTC3, COLEC12, PTPRC, ORC4, CREM, GNAI1, PLEKHG4B, SRSF1, SLC35D1, CAV2, TXLNGY, LIMS3, DDAH1, LUM, KIF15, SP8, C6orf120, ANKRD46, ANKRD44, TMEM220, ZBED11, USP54, SSB,
RGN, UNC13C, UBASH3B, GAS6, ATP1B3, IMP3, MEOX2, TRA2A, ABRACL, PLEK2, LIMS4, RHCG, POLR3B, TEX15, TGS1, CLDN18, ABHD12B, CDPF1, DCTN6, VAV3, ABCA8, SPDL1, KRT222, OCLN, BTNL9,
ZSCAN12, FANCB, IFT70A, MOK, PTH2R, IL21, ATG16L2, NDFIP1, ADH5, CLUL1, ITGA10, NUP37, CTHRC1, TRIM37, TMEM215, TAFA2, PAK1IP1, LRRC34, PACC1, RNF212, SEPTIN8, MAP9, PUM2, YES1, SPOCK3,
TBCC, AK2, RAB6C, OFD1, C2CD5, RBM46, ZC3H12B, TVP23A, NUFIP1, ODC1, SFRP4, UBA3, DRAM1, C1orf35, RBMXL1, SLC16A4, PUM3, MAP3K14, SCEL, MDH2, LRRK2, PSG1, IL33R, PATE4, ADI1,
TMBIM1, CPNE1, RASA4, LRRC3B, ZNF415, NOL7, WDR19, CYP7B1, NUP205, ZNF396, CTBP2, KRT25, KCTD15, ZFC3H1, ACTA1, UBE2Q2, MAPK6, PMS1, TKTL2, MROH9, PALS2, SUB1, CCPG1, SLC23A3, KRT12,
FGD6, ATP2B1, ACTR3C, HHLA2, SMPX, C8orf58, SAXO6, TTI2, VTA1, ZNF91, ABI3BP, NOTCH2NLA, SIGLECL1, GLRB, MIPOL1, PRR20E, COA1, ZNF26, LYPD6, KIDINS220, NEDD9, PTCHD4, ZFP37, KIF14, IRAK2,
NANOG, DDX28, SLC39A6, AADAT, IL1R1, F8A1, MATN2, VDAC1, PRR20D, PRR20C, PTGR2, ZNF711, MSS51, WEE2, PRR20B, RPS6KA2, WDR6, RLN1, BCAS4, SON, GAK, KLHL24, MSR1, SERPINB8, COG6,
SPINK9, POLR1F, SLC25A13, GABRG1, SEC24D, PRR20A, NAP1L3, CDC25C, C4orf33, SMC3, ESR1, CENPA, SUZ12, ZFP28, WDR11, GOLGA5, MCF2, STXBP5, RUFY2, QPCT, IFNA2, KANK1, PCGF3, ITFG1, PPIL6,
FAM89A, COPS4, XCL2, ARRDC4, PRPS2, ZNF236, FBN1, DNAJA3, SIRT1, OLFM1, ZPBP2, ATP11C, SIX4, CHORDC1, HRH2, SLC22A2, ABHD3, CAMSAP1, INPP4A, NIFK, CD86, ZNHIT6, PMP2, ZNF837, CETN3,
FLVCR1, NUP85, PPP2CA, UNC50, NDC1, CADM2, AXL, ESCO2, MBLAC2, TMTC4, APLF, SETD5, SH3GLB1, CFAP161, CPAP, OAT, ARSK, FAM90A1, C1QTNF7, IFIT1, PRPF39, GPHA2, KRR1, GFPT1, NCOR1,
AGAP3, ZNF304, SPDYE3, PDZD2, PSMD10, JAG1, ENPEP, CSRP3, C1GALT1C1, NKAIN3, PPP1R9A, SOX8, SLC30A6, CDC6, ACER2, TFF3, XCL1, FAM3C, TGFB2, PI15, FAABTP, DNAL1, TLR5, GOLGA6B, MCTP2,
TRIM24, SLC34A2, UAP1L1, CCDC39, FAM161A, PM20D2, CLHC1, CNOT6L, LETM1, GOLGA6A, GNB4, TTLL5, TTPA, SETX, ZSCAN20, DRD1, RAB29, BNIP3L, SESN1, CDO1, SBF2, GALNT7, ALDH1L2, MAGEF1, TTBK2,
MPV17L, PRKAR1A, GALNT12, CCNK, NEK10, SLC16A12, FOXD3, PPP1R12A, ANGPTL1, AMACR, ATP6V1G2, SH3YL1, PAPSS2, TYW5, ZFYVE9, CD8A, POLE3, CYSLTR2, PDE2A, RNF11, ZNF350, AFDN, OPN3, GOLGA8B, SMAD2,
CCN3, DCLK3, XRCC5, PTPRO, ITPRID1, POMP, MKRN1, TLL1, LPAR3, SNAI2, FNBP4, DUOX2, RBM17, SLC13A1, PRKCB, SRSF10, STAP1, RRM2B, TAGAP, SGO1, PELI1, CBLN1, SLC10A2, SCD5, PTPN21,
ZNF264, ZNF266, STK38, FBXO9, LMBRD2, ZNF277, MAP3K2, PTGFR, GNAO1, BBS7, ZNF595, VIRMA, GJB2, LOC200726, SMIM13, THNSL1, ARF6, LIMA1, PIP4K2B, FUNDC1, DTNA, NOX1, DNAAF4, PHLDA2, TMEM17,
SELENOI, WSB2, METTL2B, FSHR, NT5C3A, CCDC102B, TBX22, EDNRA, CCDC50, PIGM, GEMIN5, CP, SOX5, RETNLB, MRPS21, METAP1D, MCF2L, RREB1, GOLGA8A, ARHGAP12, ENPP1, PWP2, TBX19, METTL2A, FGF5,
SEPTIN14, CEP128, ST8SIA4, ZNF318, ST18, CYTIP, EGFL6, THAP2, PADI4, PRDX3, BBS10, JMJD1C, MZT1, DESI2, LRCH1, ACKR3, PRKD3, PCARE, ZNF506, KCTD16, EED, RHBDF2, TMPRSS3, ELOVL2, CCDC121,
EGF, ATP11B, CENPQ, PPTC7, SLAMF8, SOAT2, RNF182, ATP6V1G1, RPS4X, ZNF436, TMEM126B, ATAD2B, FYTTD1, MTMR6, CDC42BPB, SYNJ2BP-COX16, NAAA, CD300LG, KRTAP24-1, ZNF347, MTUS1, MRAS, PLS3, RPAP3, CDH15,
OTULINL, GOLGA6D, TRIM22, GOLGA6C, COX16, PBOV1, B3GALT5, ATP2C1, SEC13, NIPSNAP3A, TMEM128, MGAT2, ABRA, TAFA1, TRAPPC13, TARS1, SLK, RFPL4B, PLD1, OGA, RAP1B, TFAM, PRCP, RIOK1, NXF1,
RAB28, DIABLO, SNRPB2, CGGBP1, HARS2, RERGL, ID1, ID4, FAM217B, BFAR, NLGN4Y, MOBP, EZR, HDDC2, FAM76B, ZNF223, XRCC2, UNC5C, MTCH2, COBLL1, PAPOLG, SNRNP200, TMEM161B, BEST2, SATL1,
TPGS2, LRRN4CL, CKAP2, F3, SYNCRIP, SHROOM3, SPEF2, NIN, PNPT1, KHDRBS1, FLI1, SRSF8, ADAMTS6, SAP18, VAMP7, PLPPR5, PLSCR4, MED17, ZNF43, ZNF100, N4BP2, LTBP1, FIGN, VEPH1, EGFR,
COL4A5, CLIP4, SPDYE6, SPDYE5, TSHZ3, SNRPC, VRK2, ADH4, MDH1B, CASP7, GPR108, SPDYE1, HAO2, TET2, GLRA3, CSNK1D, PRELID3B, GRAMD1C, CRHBP, NAA50, TSPYL1, ITGA9, FGF23, RETSAT, KLRC2,
CASTOR1, ZNF221, SKA2, RMI2, CAPN2, TSPAN13, RFLNB, ERVMER34-1, SELENOF, FAM149A, GPR75, ZNF780A, GPR65, HSD17B13, PDZRN3, TNFAIP2, VCF2, UNC79, BANK1, PRSS16, CALML4, DLX4, SMURF2, CDK8, ZNF286A,
MEIOC, PPP4R4, USH2A, PIK3AP1, COL10A1, PTTG1IP, CLDND1, ZNF587B, GCSAM, CLEC4D, ZNF578, DORIP1, ZNF37A, SMC6, OSBPL8, SERPINB13, LETM2, ZNF286B, OLA1, DNAH17, POLR1D
